# Translocation Genetic

Organism: Mus musculus
Source: miEAA, miRWalk Diseases mature

microRNAs (1):
- mmu-miR-155-5p
